Organism: Homo sapiens
Source: Harmonizome dataset Sanger Dependency Map Cancer Cell Line Proteomics
Set type: cell line
Association: gene-cell line associations by differential expression of genes across cell lines
Measurement: protein expression by mass spectrometry

Higher abundance (100):
- NPM3 (nucleophosmin/nucleoplasmin 3)
- SERPINB9 (serpin family B member 9)
- FKBP15 (FKBP prolyl isomerase family member 15)
- ZNF512 (zinc finger protein 512)
- GTF2E2 (general transcription factor IIE subunit 2)
- KNSTRN (kinetochore localized astrin (SPAG5) binding protein)
- GPATCH4 (G-patch domain containing 4 (gene/pseudogene))
- CCDC73 (coiled-coil domain containing 73)
- ITGA10 (integrin subunit alpha 10)
- RIOK2 (RIO kinase 2)
- PAK2 (p21 (RAC1) activated kinase 2)
- ANAPC1 (anaphase promoting complex subunit 1)
- FCRLA (Fc receptor like A)
- MAP2K1 (mitogen-activated protein kinase kinase 1)
- RRP1B (ribosomal RNA processing 1B)
- EEF2 (eukaryotic translation elongation factor 2)
- GABARAPL2 (GABA type A receptor associated protein like 2)
- IGHM (immunoglobulin heavy constant mu)
- NAA10 (N-alpha-acetyltransferase 10, NatA catalytic subunit)
- SWAP70 (switching B cell complex subunit SWAP70)
- PLS1 (plastin 1)
- HSPA14 (heat shock protein family A (Hsp70) member 14)
- STEAP4 (STEAP4 metalloreductase)
- NOLC1 (nucleolar and coiled-body phosphoprotein 1)
- CNOT8 (CCR4-NOT transcription complex subunit 8)
- DUT (deoxyuridine triphosphatase)
- CDV3 (CDV3 homolog)
- PSME4 (proteasome activator subunit 4)
- DCK (deoxycytidine kinase)
- SNUPN (snurportin 1)
- ANP32A (acidic nuclear phosphoprotein 32 family member A)
- HSP90AB4P (heat shock protein 90 alpha family class B member 4, pseudogene)
- BPNT1 (3'(2'), 5'-bisphosphate nucleotidase 1)
- SERF2 (small EDRK-rich factor 2)
- COPD2
- UVRAG (UV radiation resistance associated)
- GRB2 (growth factor receptor bound protein 2)
- LARP4B (La ribonucleoprotein 4B)
- SERPINB1 (serpin family B member 1)
- CROCC (ciliary rootlet coiled-coil, rootletin)
- CSK (C-terminal Src kinase)
- PPP1R2 (protein phosphatase 1 regulatory inhibitor subunit 2)
- LSM12 (LSM12 homolog)
- POLR2H (RNA polymerase II, I and III subunit H)
- ZFAND6 (zinc finger AN1-type containing 6)
- ANP32E (acidic nuclear phosphoprotein 32 family member E)
- PDCD2L (programmed cell death 2 like)
- SUPT5H (SPT5 homolog, DSIF elongation factor subunit)
- FDPS (farnesyl diphosphate synthase)
- REL (REL proto-oncogene, NF-kB subunit)
- DENND4A (DENN domain containing 4A)
- MBD2 (methyl-CpG binding domain protein 2)
- DNAJC2 (DnaJ heat shock protein family (Hsp40) member C2)
- COL1A1 (collagen type I alpha 1 chain)
- C1orf52 (chromosome 1 open reading frame 52)
- MRFAP1 (Morf4 family associated protein 1)
- MASTL (microtubule associated serine/threonine kinase like)
- PRMT7 (protein arginine methyltransferase 7)
- PRRC2C (proline rich coiled-coil 2C)
- SET (SET nuclear proto-oncogene)
- UBAP2L (ubiquitin associated protein 2 like)
- HSPH1 (heat shock protein family H (Hsp110) member 1)
- GEMIN2 (gem nuclear organelle associated protein 2)
- SERBP1 (SERPINE1 mRNA binding protein 1)
- HSPA8 (heat shock protein family A (Hsp70) member 8)
- CDC123 (cell division cycle 123)
- ISG20 (interferon stimulated exonuclease gene 20)
- ZNHIT6 (zinc finger HIT-type containing 6)
- SLX9 (SLX9 ribosome biogenesis factor)
- CD40 (CD40 molecule)
- EIF3J (eukaryotic translation initiation factor 3 subunit J)
- RPLP2 (ribosomal protein lateral stalk subunit P2)
- SMC1B (structural maintenance of chromosomes 1B)
- METAP2 (methionyl aminopeptidase 2)
- MORF4L1 (mortality factor 4 like 1)
- NFKB2 (nuclear factor kappa B subunit 2)
- EIF3K (eukaryotic translation initiation factor 3 subunit K)
- AK6 (adenylate kinase 6)
- PXK (PX domain containing serine/threonine kinase like)
- PVOP2 (Pelvic organ prolapse, susceptibility to, 2)
- C9orf78 (chromosome 9 open reading frame 78)
- EIF4G1 (eukaryotic translation initiation factor 4 gamma 1)
- PPIL3 (peptidylprolyl isomerase like 3)
- CIZ1 (CDKN1A interacting zinc finger protein 1)
- APC2 (APC regulator of Wnt signaling pathway 2)
- FAM107B (family with sequence similarity 107 member B)
- NDE1 (nudE neurodevelopment protein 1)
- TARBP2 (TARBP2 subunit of RISC loading complex)
- SERPINB6 (serpin family B member 6)
- NTF3 (neurotrophin 3)
- ACBD6 (acyl-CoA binding domain containing 6)
- POU2F1 (POU class 2 homeobox 1)
- GATAD2B (GATA zinc finger domain containing 2B)
- COL6A3 (collagen type VI alpha 3 chain)
- LOC105378759
- STK26 (serine/threonine kinase 26)
- DNAJA2 (DnaJ heat shock protein family (Hsp40) member A2)
- PPP6R1 (protein phosphatase 6 regulatory subunit 1)
- IDI1 (isopentenyl-diphosphate delta isomerase 1)
- PCIF1 (phosphorylated CTD interacting factor 1)

Lower abundance (98):
XRN1, TSC2, HADHB, MLF2, PPT1, ERCC5, DTD1, CLGN, MRPL15, DIDO1, NDUFS5, ATF4, C2CD2L, NFXL1, TMEM126A, PTBP1, MBLAC2, SPRYD4, MAP3K7, NAGA, CENPU, CUL4B, NIPSNAP1, NPC2, DDX28,
ATRX, MRPL9, DDX60, STIM1, HSD17B4, GANAB, LOC105371061, CNPY2, SARS2, CACNA1B, TMED2, TSR2, CYP51A1, CHD1, DNAJC11, GXYLT1, VPS45, INTS7, MINPP1, MRPL18, PCID2, STARD9, FLOT1, GLYR1, AQR,
LMNB2, PSAP, ZNF22, OGFOD3, IGF2R, HMG20B, XPC, LOC105374691, DDX50, QKI, MAP2K4, HADHA, NDUFB4, FKBP10, CALCOCO2, CCDC90B, ACAD9, HAGH, MRPL27, HSP90B1, KIF13B, MRPS2, MRPL39, WWP2, TMED1,
PREB, MANBAL, CTR9, CAPNS1, NUP54, DNAJC5, GOPC, LMF2, MRPS15, PRRC1, ABHD10, CEL, NELFB, VAMP5, GAMT, VMA22, TCN1, AP2M1, PNPLA8, COG8, EFL1, GALNT7, DEPTOR

Set: MC116
Link: https://cellmodelpassports.sanger.ac.uk/passports/SIDM00637
